# budding index: increased (DH334)

Organism: Saccharomyces cerevisiae S288C
Source: Saccharomyces Genome Database phenotype annotations

Genes whose perturbation gives this phenotype (1):
- SIC1 (cyclin-dependent protein serine/threonine kinase inhibiting protein SIC1): null, classical genetics, alpha-factor block release, delay in budding of wild-type cells partially suppressed in null mutant PMID:17622795

Parent terms: is a budding index: increased
